Organism: Homo sapiens
Source: DSigDB
Evidence: text mining of abstracts

Genes named with it (4):
- AKR1B1 (aldo-keto reductase family 1 member B): PMID 24076145, 22474341, 23009357, 24026931, 23674152, 22583864
- HADHB (hydroxyacyl-CoA dehydrogenase trifunctional multienzyme complex subunit beta): PMID 22344649, 20082371, 20601511, 19937726, 19937727, 19582448
- LBR (lamin B receptor): PMID 24615385, 23748789, 22281521, 24564904, 24113828
- PHETA1 (PH domain containing endocytic trafficking adaptor 1): PMID 21209787, 24120621, 21669895, 20157782, 20046049, 21908473

Compound: acetoacetyl-CoA
